Organism: Rattus norvegicus
Source: Gene Ontology annotations
Aspect: biological process
Evidence codes: IDA direct assay; IEA electronic annotation; IMP mutant phenotype; ISO sequence orthology; ISS sequence or structural similarity

Genes annotated directly (8):
- Zfp418 (zinc finger protein 418): involved in, ISO
- Mdm2 (MDM2 proto-oncogene): involved in, IMP PMID:28100501
- Ulk3 (unc-51 like kinase 3): involved in, IEA; ISO
- Il17a (interleukin 17A): involved in, ISO
- Zeb2 (zinc finger E-box binding homeobox 2): involved in, IDA PMID:30336567
- Il17ra (interleukin 17 receptor A): involved in, ISO
- Rgcc (regulator of cell cycle): involved in, ISS; ISO
- Fam114a1 (family with sequence similarity 114, member A1): acts upstream of or within, ISO

Further genes annotated to more specific terms (8):
Myocd Htr2b Akap12 Gsk3b Fabp1 Ugt1a1 Gclm Il10ra

GO term: fibroblast activation
A change in the morphology or behavior of a fibroblast resulting from exposure to an activating factor such as a cellular or soluble ligand.
Identifier: GO:0072537
Parent terms: is a cell activation
Child terms with annotated genes: hepatic stellate cell activation (8)
